Organism: Mus musculus
Source: Alliance of Genome Resources curated wild-type expression
Aspect: anatomical structure

Genes expressed here (17):
- Brd2 (bromodomain containing 2): (TS23, RNA in situ)
- Hmgb2 (high mobility group box 2): (TS23, RNA in situ)
- Lmo1 (LIM domain only 1): (TS23, RNA in situ)
- Eif4h (eukaryotic translation initiation factor 4H): (TS23, RNA in situ)
- Ldb3 (LIM domain binding 3): (TS23, RNA in situ)
- Lims2 (LIM and senescent cell antigen like domains 2): (TS23, RNA in situ)
- Mpnd (MPN domain containing): (TS23, RNA in situ)
- Zcchc14 (zinc finger, CCHC domain containing 14): (TS23, RNA in situ)
- Otp (orthopedia homeobox): (TS23, RNA in situ)
- Ring1 (ring finger protein 1): (TS23, RNA in situ)
- Cic (capicua transcriptional repressor): (TS23, RNA in situ)
- Pknox1 (Pbx/knotted 1 homeobox): (TS23, RNA in situ)
- Tomm6 (translocase of outer mitochondrial membrane 6): (TS23, RNA in situ)
- Zfp90 (zinc finger protein 90): (TS23, RNA in situ)
- Pou3f1 (POU domain, class 3, transcription factor 1): (TS23, RNA in situ)
- 4930555K19Rik (RIKEN cDNA 4930555K19 gene): (TS23, RNA in situ)
- Zfp467 (zinc finger protein 467): (TS23, RNA in situ)

Structure: adventitia of bladder trigone
The adventitia of bladder trigone (TS:22-TS:28). The outermost layer of the bladder is subdivided into serosa of bladder (TS:22-TS:28) and adventitia of bladder (TS:22-TS:28). Most of the bladder is covered by serosa, a serous-fluid-secreting outer epithelial surface of the bladder in contact with the coelomic cavity. The fundus (or dome) is surrounded by serosa, the rest of the bladder, in contact with the adjacent connective tissue, is covered by adventitia. The adventitia refers to the outer part of the bladder that is not exposed to the peritoneal cavity but is a connective tissue layer that binds it to the adventitia of adjacent organs. The proportion of the bladder covered by serosa and adventitia is stage dependant, with adventitia covering more of the bladder early in development, and the majority covered by serosa later in development.
Identifier: EMAPA:28836
Parent terms: part of adventitia of bladder; part of bladder trigone
